pre-b-lymphocyte cell line
Homo sapiens, Harmonizome dataset TISSUES Text-mining Tissue Protein Expression Evidence Scores

Set type: tissue
Association: protein-tissue associations from automated text-mining of biomedical literature
Measurement: association by text-mining

Genes (271):
IL7, RAG2, POU2F2, IL3, ABL1, RAG1, CD79B, BLNK, PREB, VPREB1, CBL, TCF3, PAX5, EVPL, CD19, LIG4, EBF1, NFKBIA, EMC10, IL4, VPREB3, JAK3, KLRC3, IL1A, REL,
EPOR, NFKBIB, PTPRD, STAT5A, TNK1, BTK, DCLRE1C, JAK1, GAB2, PTPN11, RGS16, AKAP17A, NFIL3, CD9, PAX2, LYN, CD5, IL4R, ITGA4, PTPRCAP, JAK2, IRF4, DNTT, CRKL, ITGA5,
CR2, HMGB3, BCL11A, PTPN12, HRAS, SPTA1, CD79A, PTPRC, NDUFA5, IRAG1, POU2AF1, IL7R, FLT3, AICDA, ZHX2, FCGR2B, SRC, IGLV7-43, NPTN, BCR, MAP6D1, CRK, CCRL2, TYK2, IL9,
KLF3, MYB, DAXX, MYC, BCL2, SF1, SLC3A2, CCL13, PDGFRA, CD72, MST1R, IRF2, EPRS1, RETREG1, CD40, CCR8, BCL2L1, HLA-DPA1, LIG1, IL34, PBX1, ETV6, EIF3A, CCL16, AP1M2,
PI3, ID1, AP2M1, GRB2, DOK1, IGLL1, BANF1, CSF2RA, CSF3R, BATF, LY9, EFNA5, NFKBIE, CCND2, SRI, SELL, PTPRA, SYK, CASP8, PRKDC, LCP2, SCIN, TP53, FUT8, BST1,
HOXB8, STAT1, ADGRG6, FES, CD74, PDGFRB, GCAT, GFI1B, SLC1A7, IL2, G3BP1, BTC, IL2RA, DSTN, CD70, CD82, CCR2, TLR10, SLC4A3, FCER2, POU2F1, JUN, BACH2, STAT5B, HOXB5,
CSF1R, TICAM2, GBP1, SPTB, COL5A1, CD44, LSP1, BLK, PSMD4, SRPRA, PTS, PXN, DDN, OSM, STAT6, ZFP36, RELB, NPM1, EML4, PTPRF, PLCG1, HNRNPU, JUND, FYN, KIF5B,
FOS, PTPN3, TOP2B, EED, IL1RN, MME, IL5, SPIB, CD48, FGFR1, LGMN, XRCC4, APAF1, TMEM132D, CD53, CUX1, NEXN, PRMT1, FN1, CCND3, RBSN, PTPN1, AKT1, LIM2, PIM2,
SELENBP1, VAV1, CAND2, DHH, BAX, SMPD2, CXCL12, TYRO3, CSF2, AHR, HMGB2, TNFRSF21, MERTK, FGF5, INPP5D, RUNX1, DHODH, HOXB4, RFC2, ISG20, RRAS, HOXB7, WNT10A, ALK, ASXL1,
CFL1, STAT3, HCK, LIFR, GADD45B, ROCK1P1, ISG15, C4A, IKBKG, EPHB4, FKBP1A, EGFR, ROCK1, HP, TYROBP, ENG, CST7, HPR, PRDX6, SLC1A5, SIRPA, CNTN2, TRAF3, TMEM11, CALCA,
MNX1, IL1R1, EFNB2, CD47, TNFRSF1A, IKBKB, SLPI, NF2, SPG7, GHR, EZH2, MPL, GATA2, MAPK8, PRLR, SMPD1, PLEK, RAD51, AREG, CDKN1A, FOXP2
